# Nolatrexed dihydrochloride

Organism: Homo sapiens
Source: DSigDB
Evidence: PubChem bioassay activity

Targets (6):
- AHR (aryl hydrocarbon receptor): Potency 13.3332 uM; AhR Potency (uM) 13.3332 uM
- CYP19A1 (cytochrome P450 family 19 subfamily A member 1): Potency 9.4392 uM
- ESR1 (estrogen receptor 1): Potency 2.371 uM; ER Potency (uM) 7.4978 uM
- NFE2L2 (NFE2 like bZIP transcription factor 2): Ratio Potency (uM) 19.5689 uM
- NR3C1 (nuclear receptor subfamily 3 group C member 1)
- TDP1 (tyrosyl-DNA phosphodiesterase 1): Potency 0.3759 uM
